# urea cycle

Organism: Homo sapiens
Source: Harmonizome dataset GO Biological Process Annotations 2015
Set type: biological process

The sequence of reactions by which arginine is synthesized from ornithine, then cleaved to yield urea and regenerate ornithine. The overall reaction equation is NH3 + CO2 + aspartate + 3 ATP + 2 H2O = urea + fumarate + 2 ADP + 2 phosphate + AMP + diphosphate. (Gene Ontology, GO_0000050)

Genes (12):
ASL CEBPA NAGS ARG2 HTT SLC25A15 ARG1 SLC25A2 OTC CAD CPS1 ASS1

Link: http://amigo.geneontology.org/amigo/term/GO:0000050
